oxidoreductase activity, acting on the CH-OH group of donors, NAD or NADP as acceptor
Schizosaccharomyces pombe, Gene Ontology annotations

Catalysis of an oxidation-reduction (redox) reaction in which a CH-OH group acts as a hydrogen or electron donor and reduces NAD+ or NADP.

Identifier: GO:0016616
Parent terms: is a oxidoreductase activity, acting on CH-OH group of donors
Child terms with annotated genes: acylglycerone-phosphate reductase (NADP+) activity (2); (3S)-3-hydroxyacyl-CoA dehydrogenase (NAD+) activity (1); 3-isopropylmalate dehydrogenase activity (1); IMP dehydrogenase activity (1); 3-oxoacyl-[acyl-carrier-protein] reductase (NADPH) activity (2); glucose-6-phosphate dehydrogenase activity (3); histidinol dehydrogenase activity (1); homoserine dehydrogenase activity (1); hydroxymethylglutaryl-CoA reductase (NADPH) activity (1); isocitrate dehydrogenase [NAD(P)+] activity (3); ketol-acid reductoisomerase activity (1); malate dehydrogenase (decarboxylating) (NAD+) activity (1); phosphogluconate dehydrogenase (decarboxylating) activity (1); phosphoglycerate dehydrogenase activity (1); shikimate 3-dehydrogenase (NADP+) activity (1); 2-dehydropantoate 2-reductase activity (1); 5-amino-6-(5-phosphoribosylamino)uracil reductase activity (1); glycerol dehydrogenase (NAD+) activity (1); hydroxypyruvate reductase [NAD(P)H] activity (2); alcohol dehydrogenase [NAD(P)+] activity (18); L-malate dehydrogenase (NAD+) activity (1); steroid dehydrogenase activity, acting on the CH-OH group of donors, NAD or NADP as acceptor (2); hydroxymethylfurfural reductase (NADH) activity (1); methylglyoxal reductase (NADPH) activity (1); D-xylulose reductase activity (1); indole-3-acetaldehyde reductase (NADPH) activity (1); homoisocitrate dehydrogenase activity (1); 3-dehydrosphinganine reductase activity (1); D-xylose 1-dehydrogenase (NADP+) activity (1); glucose 1-dehydrogenase [NAD(P)+] activity (1); glycerol-3-phosphate dehydrogenase [NAD(P)+] activity (2); S-(hydroxymethyl)glutathione dehydrogenase [NAD(P)+] activity (2); S-nitrosoglutathione reductase (NADH) activity (2); L-2-hydroxycarboxylate dehydrogenase (NAD+) activity (1); glyoxylate reductase activity (2); (R)-2-hydroxyglutarate (NAD+) dehydrogenase activity (1); (2R)-2-hydroxyacid dehydrogenase (NAD+) activity (2); very-long-chain 3-oxoacyl-CoA reductase activity (1)
Aspect: molecular function
Evidence codes: IBA biological aspect of ancestor; IEA electronic annotation; ISM sequence model

Genes annotated directly (5):
- SPOM_SPAC22A12.17C (dehydrogenase): enables, IBA; IEA
- SPOM_SPAC8E11.10 (sorbose reductase): enables, IBA; IEA
- SPOM_SPBC16A3.02C (uncharacterized protein): enables, ISM
- SPOM_SPBC337.11 (peptidase): enables, ISM
- SPOM_SPCC1739.08C (dehydrogenase): enables, IBA; IEA

Genes annotated directly: enables, IEA (27):
ser3, leu1, hmg1, gpd1, gor1, SPOM_SPBC30D10.05C, rib7, lys12, mdh1, gpd2, SPOM_SPAC186.07C, erg26, idp1, SPOM_SPAP32A8.02, SPOM_SPAC521.03, tms1, SPOM_SPAC186.08C, his2, SPOM_SPAC750.08C, mae2, SPOM_SPAC186.02C, gor2, idh1, adh4, SPOM_SPAC3C7.13C,
idh2, gcd1

Genes annotated directly: enables, IBA (4):
oar2, SPOM_SPAC513.07, SPOM_SPACUNK4.17, SPOM_SPBC12C2.04

Further genes annotated to more specific terms (30):
- yak3 (aldose reductase ARK13 family YakC, implicated in cellular detoxification from family members)
- SPOM_SPAC26F1.07 (NADPH-dependent aldo-keto reductase)
- erg27 (3-keto sterol reductase)
- fmd3 (glutathione-dependent formaldehyde dehydrogenase)
- SPOM_SPBC215.11C (aldo/keto reductase family protein)
- plr1 (pyridoxal reductase Plr1)
- SPOM_SPAC19G12.09 (NADH/NADPH-dependent indole-3-acetaldehyde reductase AKR3C2)
- gnd1 (phosphogluconate dehydrogenase)
- hom6 (homoserine dehydrogenase)
- fmd1 (glutathione-dependent formaldehyde dehydrogenase)
- gua1 (IMP dehydrogenase Gua1)
- ilv5 (acetohydroxyacid reductoisomerase)
- dhd1 (dihydrodiol dehydrogenase)
- SPOM_SPBC28F2.05C (xylose and arabinose reductase)
- SPOM_SPAC2F3.05C (xylose and arabinose reductase)
- gld1 (glycerol dehydrogenase Gld1)
- aro1 (multifunctional aromatic polypeptide Aro1)
- SPOM_SPAC3A11.11C (pyridoxal reductase)
- pan5 (2-dehydropantoate 2-reductase)
- ifa38 (ketoreductase)
- zwf1 (glucose-6-phosphate 1-dehydrogenase)
- SPOM_SPCC663.09C (dehydrogenase)
- SPOM_SPCC1450.15 (pig-F/3-ketosphinganine reductase fusion protein)
- ayr2 (dehydrogenase)
- adh1 (alcohol dehydrogenase Adh1)
- ayr1 (1-acyldihydroxyacetone phosphate reductase)
- SPOM_SPBC8E4.04 (aldo/keto reductase)
- akr7 (pyridoxal reductase)
- SPOM_SPAC4H3.08 (3-hydroxyacyl-CoA dehydrogenase)
- fas2 (fatty acid synthase alpha subunit Fas2)
